# N-Glycoloylganglioside GM1

Organism: Homo sapiens
Source: Harmonizome dataset HMDB Metabolites of Enzymes
Set type: metabolite
Association: protein-metabolite associations by manual literature curation
Measurement: association by literature curation

Genes (43):
B3GALT4, B3GALT5, B3GNT5, CD1A, CD1B, CD1C, CD1D, CD1E, CPTP, GBA2, GBGT1, GLTP, GLTPD2, GM2A, GPAA1, LBP, NEU3, NPC2, PIGA, PIGB, PIGC, PIGF, PIGG, PIGH, PIGK,
PIGL, PIGM, PIGN, PIGO, PIGP, PIGQ, PIGS, PIGT, PIGU, PIGV, PIGW, PIGX, PIGY, PIGZ, PLEKHA8, PLEKHA8P1, ST3GAL5, ST8SIA1

Link: http://www.hmdb.ca/metabolites/HMDB00809
